Organism: Homo sapiens
Source: miEAA, miRPathDB GO Biological process mature

microRNAs (2):
hsa-miR-208a-3p, hsa-miR-208b-3p

microRNA set: AV node cell to bundle of His cell signaling
